Gene list: PMC8353400-mmc6.xlsx-Differential Peaks Up-Unnamed 4
Species: Homo sapiens
Database: Enrichr library Rummagene signatures
Study: PMC8353400
Set type: gene sets mined from supplementary tables of open-access papers
Resource: https://rummagene.com/

Labelled up (284):
ADGRL4, ZNF804A, ANKS1B, NMNAT3, FNDC3B, SLC16A7, COMMD8, NCALD, METTL15, ZNF716, MS4A4A, SMAP1, HGD, ALG10B, ARMC8, RETNLB, ZNF595, ASH2L, NKAIN3, GCFC2, GALNT13, TPST1, SNTB1, FAM47A, CCL20,
RIMS2, TPK1, PLCH1, CYRIA, HSPBAP1, MFSD1, CDH18, ACTRT1, ARL6IP6, DHFR2, ST3GAL5, DNAJC1, HACE1, SLC25A48, FAM47DP, VAV3, HYCC1, SACK1B, OR4A47, MED30, RANBP17, MYOM1, LYN, SEPTIN6, NUF2,
USP12, OR4A4P, CLASP1, GNA12, OR5H8, RBFOX1, ARMH2, LRRIQ4, DTNA, CCDC93, IMMP2L, MAL2, DUSP26, NADSYN1, AGBL4, TBC1D8B, TMEM132E, CST7, DIAPH3, KCNU1, ZNF726, SPRY3, PDE1A, MB21D2, ZNF90,
VSTM2A, ARMCX5-GPRASP2, PRSS23, FAM47C, UBE2E3, GREB1L, CCDC190, FSIP2, KLHL29, GPRASP2, FBXO4, NELL2, LHFPL6, ATP2C1, MECOM, ME1, METTL4, DYNLRB2, RPRM, BMPER, EPHX2, PHF20L1, STPG2, TENM3, GHR,
ZNF708, ACADM, EIPR1, DOCK4, CCDC54, GFI1, SEMA6D, ZNF728, MMP16, SLC38A8, ADAMTSL1, GNGT1, CPQ, EZH2, ZNF718, PCBP3, LAMA3, SNX19, ACER2, IL12RB2, ELOC, GLI2, CCN3, MYT1L, TRAPPC9,
LHX8, GNA14, MAGI1, TMEM100, CDH6, GRIA1, TCF4, WWTR1, ASGR1, PTPRZ1, APBB2, PHLDB2, POC1B, OR5H15, MIPOL1, PRR15, TRPS1, OTUD1, ADRA2A, ARL4A, CD47, CRISPLD1, ZBBX, TG, CDH8,
DMP1, TNFSF18, COL12A1, ZC3H12C, MRPL32, KCND2, ZFPM2, STK3, SYT1, TMEM184B, EPHA3, EXT1, ZNF732, RPS6KC1, KCNQ5, NNT, ALCAM, EFR3A, ACMSD, PRIM2, OSTF1, CCDC80, GRIK2, OR5H2, RXFP1,
RTTN, ANK1, DIPK2A, KCNMB2, DOCK5, FAM174A, PPP2R3A, GDAP1, CALCRL, CPNE8, MCMDC2, SLC15A2, CASP7, CFAP44, TSPAN8, TTC5, TSPYL5, TMEM106B, PELI2, GXYLT1, PRKG1, GDA, CUX1, CWF19L2, SEMA3A,
DENND1B, RPS6KA2, RAB40AL, RGS20, DCLK1, CDV3, RAB40B, UPK1B, GALNT5, MKRN4P, WDPCP, GULP1, BNC2, LCORL, RAB3IP, PTPRD, RAB40A, OR5H1, ALG10, SLCO1A2, PTPRQ, ZFAND1, MKRN1, ZHX2, MGMT,
NUDT12, UBR5, LRP12, TBX3, DHFR, MAGEC2, SHISA9, FGF12, BBX, EPHB1, FANCC, NEK1, TLE1, DERL1, ARFGEF1, ZNF117, MGAT4C, SLC2A13, ZFYVE9, FOXL1, RBM47, ZNF490, REEP3, SLC25A37, CLXN,
MET, MARCHF1, SEPTIN11, IDO2, ZNF496, RABGAP1L, ZBTB20, SRGAP1, PCDH15, ABHD2, DISP1, ABCA13, PON3, MS4A4E, APCS, DDX18, CEP97, CD96, THSD7B, CERS1, SHANK2, EXOC6B, COL14A1, ATRNL1, SCLT1,
NFATC1, TMEM108, PAPOLG, ADGRL3, METTL15P1, UGT8, FAM47B, CTNNA3, PIK3CB
